Organism: Homo sapiens
Source: DSigDB
Evidence: ChEMBL activity

Targets (5):
- APEX1 (apurinic/apyrimidinic endodeoxyribonuclease 1): Potency 7943.3 nM
- EHMT2 (euchromatic histone lysine methyltransferase 2): Potency 237.8 nM; Potency 281.8 nM; Potency 316.2 nM
- HSD17B10 (hydroxysteroid 17-beta dehydrogenase 10): Potency 501.2 nM
- KDM4A (lysine demethylase 4A): Potency 56234.1 nM
- KDM4E (lysine demethylase 4E): Potency 25118.9 nM

Compound: 3,4-Dihydroxyphenylacetic acid
